cell differentiation (GO:0030154)
Mus musculus, miEAA, GO Annotations indirect mature

microRNAs (327):
mmu-miR-298-5p, mmu-miR-3065-5p, mmu-miR-344d-3p, mmu-miR-1953, mmu-miR-680, mmu-miR-340-5p, mmu-miR-129-5p, mmu-miR-34b-5p, mmu-miR-669m-5p, mmu-miR-296-3p, mmu-miR-295-3p, mmu-miR-465c-3p, mmu-miR-297b-3p, mmu-miR-466e-5p, mmu-miR-743b-3p, mmu-miR-669c-5p, mmu-miR-466c-5p, mmu-miR-1a-3p, mmu-miR-3102-5p, mmu-miR-327, mmu-miR-132-3p, mmu-miR-302b-3p, mmu-miR-344f-5p, mmu-miR-129-2-3p, mmu-miR-466p-5p,
mmu-miR-3095-3p, mmu-miR-330-5p, mmu-miR-3079-5p, mmu-miR-22-3p, mmu-miR-466i-5p, mmu-miR-709, mmu-miR-142a-5p, mmu-miR-1194, mmu-miR-742-3p, mmu-miR-125a-3p, mmu-miR-381-3p, mmu-miR-216b-5p, mmu-miR-34a-5p, mmu-miR-126a-3p, mmu-miR-19b-3p, mmu-miR-1952, mmu-miR-375-3p, mmu-miR-467g, mmu-miR-1249-3p, mmu-miR-450b-5p, mmu-miR-24-3p, mmu-miR-10a-5p, mmu-miR-24-2-5p, mmu-miR-300-3p, mmu-miR-1912-3p,
mmu-miR-17-3p, mmu-miR-18a-5p, mmu-miR-34c-5p, mmu-miR-1930-5p, mmu-miR-3473a, mmu-miR-466e-3p, mmu-miR-495-3p, mmu-miR-698-3p, mmu-miR-467b-5p, mmu-miR-145a-5p, mmu-miR-5114, mmu-miR-19a-3p, mmu-miR-1960, mmu-miR-34a-3p, mmu-miR-185-5p, mmu-miR-3472, mmu-miR-5101, mmu-miR-3071-5p, mmu-miR-199a-5p, mmu-miR-344e-3p, mmu-miR-345-3p, mmu-miR-141-3p, mmu-miR-301b-3p, mmu-miR-466n-3p, mmu-miR-1839-5p,
mmu-miR-1943-5p, mmu-miR-297a-5p, mmu-miR-9-5p, mmu-miR-871-5p, mmu-miR-877-5p, mmu-miR-27a-3p, mmu-miR-466f-3p, mmu-miR-503-5p, mmu-miR-804, mmu-miR-323-3p, mmu-miR-466d-3p, mmu-miR-329-3p, mmu-miR-23b-5p, mmu-miR-297b-5p, mmu-miR-465a-3p, mmu-miR-5127, mmu-miR-466h-5p, mmu-miR-200c-3p, mmu-miR-5125, mmu-miR-672-5p, mmu-miR-362-3p, mmu-miR-694, mmu-miR-466a-5p, mmu-miR-140-5p, mmu-miR-335-5p,
mmu-miR-125b-2-3p, mmu-miR-3085-3p, mmu-miR-483-5p, mmu-miR-346-5p, mmu-miR-302a-3p, mmu-miR-182-5p, mmu-miR-339-5p, mmu-miR-1198-5p, mmu-miR-466j, mmu-miR-1197-3p, mmu-miR-412-3p, mmu-miR-505-5p, mmu-miR-10b-5p, mmu-miR-3470b, mmu-let-7b-5p, mmu-miR-20b-5p, mmu-miR-20a-5p, mmu-miR-295-5p, mmu-miR-539-3p, mmu-miR-5116, mmu-miR-17-5p, mmu-miR-3087-3p, mmu-miR-5120, mmu-miR-3473c, mmu-miR-1892,
mmu-miR-155-3p, mmu-miR-1955-5p, mmu-miR-703, mmu-miR-106b-5p, mmu-miR-3089-5p, mmu-miR-882, mmu-miR-146a-5p, mmu-miR-362-5p, mmu-miR-203-3p, mmu-miR-582-5p, mmu-miR-466n-5p, mmu-miR-1983, mmu-miR-466l-5p, mmu-miR-133a-5p, mmu-miR-129-1-3p, mmu-miR-221-3p, mmu-miR-101a-3p, mmu-miR-126a-5p, mmu-miR-743a-3p, mmu-miR-136-5p, mmu-miR-3093-5p, mmu-miR-139-5p, mmu-miR-466m-3p, mmu-miR-466q, mmu-miR-337-3p,
mmu-miR-29b-1-5p, mmu-miR-18b-5p, mmu-miR-144-3p, mmu-miR-467e-5p, mmu-miR-3070-2-3p, mmu-miR-16-5p, mmu-miR-1192, mmu-miR-465a-5p, mmu-miR-501-5p, mmu-miR-199a-3p, mmu-miR-133a-3p, mmu-miR-200a-3p, mmu-miR-434-3p, mmu-miR-452-3p, mmu-miR-143-3p, mmu-miR-511-3p, mmu-miR-376c-3p, mmu-miR-3971, mmu-miR-15b-5p, mmu-miR-224-5p, mmu-miR-223-3p, mmu-miR-574-5p, mmu-miR-190a-5p, mmu-miR-1187, mmu-miR-222-3p,
mmu-miR-6908-3p, mmu-miR-135a-5p, mmu-miR-466i-3p, mmu-miR-376b-3p, mmu-miR-5046, mmu-miR-186-5p, mmu-miR-1896, mmu-miR-3064-5p, mmu-miR-706, mmu-miR-146a-3p, mmu-miR-344b-3p, mmu-miR-3473d, mmu-miR-292a-5p, mmu-miR-294-3p, mmu-miR-877-3p, mmu-miR-23a-3p, mmu-miR-669m-3p, mmu-miR-343, mmu-miR-471-5p, mmu-miR-466m-5p, mmu-miR-149-5p, mmu-miR-302d-3p, mmu-miR-1195, mmu-miR-21a-5p, mmu-miR-687,
mmu-miR-27b-3p, mmu-miR-3102-3p, mmu-miR-338-3p, mmu-miR-323-5p, mmu-miR-203-5p, mmu-miR-466o-5p, mmu-miR-30e-5p, mmu-miR-674-5p, mmu-miR-669c-3p, mmu-miR-134-5p, mmu-miR-302c-3p, mmu-miR-210-3p, mmu-miR-1928, mmu-miR-590-3p, mmu-miR-92a-3p, mmu-miR-148a-3p, mmu-miR-466k, mmu-miR-106a-5p, mmu-miR-741-3p, mmu-miR-431-5p, mmu-miR-344g-3p, mmu-miR-463-3p, mmu-miR-665-3p, mmu-miR-467h, mmu-miR-669d-5p,
mmu-miR-466l-3p, mmu-miR-101b-3p, mmu-miR-107-3p, mmu-miR-2183, mmu-miR-23b-3p, mmu-miR-541-5p, mmu-miR-3057-3p, mmu-miR-148b-3p, mmu-miR-124-3p, mmu-miR-31-5p, mmu-miR-5110, mmu-miR-96-5p, mmu-miR-692, mmu-miR-125a-5p, mmu-miR-155-5p, mmu-miR-342-3p, mmu-miR-206-3p, mmu-miR-326-3p, mmu-miR-3968, mmu-miR-291a-3p, mmu-miR-93-5p, mmu-miR-374b-5p, mmu-miR-466b-5p, mmu-miR-105, mmu-miR-466d-5p,
mmu-miR-137-3p, mmu-miR-653-5p, mmu-miR-29b-3p, mmu-miR-669e-5p, mmu-miR-324-3p, mmu-miR-320-3p, mmu-miR-290a-5p, mmu-miR-465b-5p, mmu-miR-128-3p, mmu-miR-133b-3p, mmu-miR-425-5p, mmu-miR-15a-5p, mmu-miR-876-5p, mmu-miR-465c-5p, mmu-miR-369-3p, mmu-miR-3082-5p, mmu-miR-677-5p, mmu-miR-29c-3p, mmu-miR-363-5p, mmu-miR-205-5p, mmu-miR-140-3p, mmu-miR-669k-3p, mmu-miR-7b-5p, mmu-miR-335-3p, mmu-miR-466o-3p,
mmu-miR-690, mmu-miR-122-5p, mmu-miR-760-3p, mmu-miR-1958, mmu-miR-1894-5p, mmu-miR-350-3p, mmu-miR-669f-3p, mmu-miR-3070-3p, mmu-miR-7a-5p, mmu-miR-181a-5p, mmu-miR-29a-3p, mmu-miR-150-5p, mmu-miR-467f, mmu-miR-146b-5p, mmu-miR-759, mmu-miR-1264-3p, mmu-miR-410-3p, mmu-miR-3086-3p, mmu-miR-452-5p, mmu-miR-465b-3p, mmu-miR-124-5p, mmu-miR-30a-5p, mmu-miR-3064-3p, mmu-miR-30c-5p, mmu-miR-125b-5p,
mmu-miR-667-3p, mmu-miR-380-3p, mmu-miR-592-5p, mmu-miR-3110-5p, mmu-miR-1942, mmu-miR-377-3p, mmu-miR-669n, mmu-miR-758-3p, mmu-miR-497b, mmu-miR-193b-3p, mmu-miR-294-5p, mmu-miR-1199-5p, mmu-miR-297c-5p, mmu-miR-568, mmu-miR-712-5p, mmu-miR-200b-3p, mmu-miR-152-3p, mmu-miR-675-3p, mmu-miR-664-3p, mmu-miR-5135, mmu-miR-669h-3p, mmu-miR-125b-1-3p, mmu-miR-466a-3p, mmu-miR-26a-5p, mmu-miR-27a-5p,
mmu-miR-130a-3p, mmu-miR-138-5p
